GO term: proton-transporting V-type ATPase, V1 domain
Species: Rattus norvegicus
Database: Gene Ontology annotations
Description: A protein complex that forms part of a proton-transporting V-type ATPase and catalyzes ATP hydrolysis. The V1 complex consists of: (1) a globular headpiece with three alternating copies of subunits A and B that form a ring, (2) a central rotational stalk composed of single copies of subunits D and F, and (3) a peripheral stalk made of subunits C, E, G and H. Subunits A and B mediate the hydrolysis of ATP at three reaction sites associated with subunit A.
Identifier: GO:0033180
Parent terms: is a proton-transporting two-sector ATPase complex, catalytic domain; part of proton-transporting V-type ATPase complex
Child terms with annotated genes: vacuolar proton-transporting V-type ATPase, V1 domain (12)
Aspect: cellular component
Evidence codes: IEA electronic annotation; ISO sequence orthology

Genes annotated directly (3):
- Atp6v1g1 (ATPase H+ transporting V1 subunit G1): part of, IEA; ISO
- Atp6v1a (ATPase H+ transporting V1 subunit A): part of, IEA; ISO
- Atp6v1c1 (ATPase H+ transporting V1 subunit C1): part of, IEA; ISO

Genes annotated directly: part of, IEA (6):
Ang, Atp6v1b1, Atp6v1b2, Atp6v1c2, Atp6v1f, ENSRNOG00000065235

Further genes annotated to more specific terms (5):
- Atp6v1h (ATPase H+ transporting V1 subunit H)
- Atp6v1e2 (ATPase H+ transporting V1 subunit E2)
- Atp6v1g3 (ATPase H+ transporting V1 subunit G3)
- Atp6v1g2 (ATPase H+ transporting V1 subunit G2)
- Atp6v1e1 (ATPase H+ transporting V1 subunit E1)
